# RAB1A

Organism: Homo sapiens
Source: miEAA, NPInter mature

microRNAs (185):
hsa-miR-3189-3p, hsa-miR-491-3p, hsa-miR-548k, hsa-miR-16-2-3p, hsa-miR-4317, hsa-miR-374a-3p, hsa-miR-200c-3p, hsa-miR-330-3p, hsa-miR-548w, hsa-miR-655-3p, hsa-miR-4307, hsa-miR-216b-5p, hsa-miR-4269, hsa-miR-26a-1-3p, hsa-miR-106a-3p, hsa-miR-30b-3p, hsa-miR-584-5p, hsa-miR-200b-3p, hsa-miR-363-3p, hsa-miR-30e-3p, hsa-miR-520g-3p, hsa-miR-20a-3p, hsa-miR-10b-3p, hsa-miR-570-3p, hsa-miR-130a-3p,
hsa-miR-497-3p, hsa-miR-373-3p, hsa-miR-1305, hsa-miR-195-3p, hsa-miR-634, hsa-miR-29c-3p, hsa-miR-326, hsa-miR-1270, hsa-miR-708-3p, hsa-miR-4322, hsa-miR-221-3p, hsa-miR-548l, hsa-miR-153-3p, hsa-miR-1323, hsa-miR-548h-5p, hsa-miR-590-3p, hsa-miR-369-3p, hsa-miR-548o-3p, hsa-miR-1193, hsa-miR-192-3p, hsa-miR-921, hsa-miR-23b-3p, hsa-miR-600, hsa-miR-144-3p, hsa-miR-199a-3p,
hsa-miR-367-3p, hsa-miR-548j-5p, hsa-miR-890, hsa-miR-489-3p, hsa-miR-543, hsa-miR-520h, hsa-miR-3185, hsa-miR-212-3p, hsa-miR-495-3p, hsa-miR-512-3p, hsa-miR-4264, hsa-miR-203a-3p, hsa-miR-548i, hsa-miR-199b-3p, hsa-miR-374c-5p, hsa-miR-885-3p, hsa-miR-30a-3p, hsa-miR-548n, hsa-miR-139-3p, hsa-miR-200a-5p, hsa-miR-1267, hsa-miR-205-5p, hsa-miR-758-3p, hsa-miR-20b-3p, hsa-miR-299-3p,
hsa-miR-668-3p, hsa-miR-224-3p, hsa-miR-490-3p, hsa-miR-335-3p, hsa-miR-630, hsa-miR-142-3p, hsa-miR-3156-5p, hsa-miR-223-3p, hsa-miR-539-5p, hsa-miR-17-3p, hsa-miR-26a-2-3p, hsa-miR-33a-3p, hsa-miR-3134, hsa-miR-323b-3p, hsa-miR-622, hsa-miR-548b-3p, hsa-miR-155-3p, hsa-miR-301b-3p, hsa-miR-138-2-3p, hsa-miR-603, hsa-miR-329-3p, hsa-miR-16-1-3p, hsa-miR-2115-3p, hsa-miR-302f, hsa-miR-629-3p,
hsa-miR-4295, hsa-miR-338-3p, hsa-miR-126-3p, hsa-miR-3148, hsa-miR-4289, hsa-miR-362-3p, hsa-miR-374b-3p, hsa-miR-3065-3p, hsa-miR-137-3p, hsa-miR-3133, hsa-miR-591, hsa-miR-4296, hsa-miR-548m, hsa-miR-101-3p, hsa-miR-524-3p, hsa-miR-7-1-3p, hsa-miR-454-3p, hsa-miR-200a-3p, hsa-miR-106b-3p, hsa-miR-376c-3p, hsa-miR-542-3p, hsa-miR-3159, hsa-miR-4265, hsa-miR-4256, hsa-miR-30c-2-3p,
hsa-miR-216a-3p, hsa-miR-135a-5p, hsa-miR-29a-3p, hsa-miR-377-3p, hsa-miR-218-1-3p, hsa-miR-586, hsa-miR-205-3p, hsa-miR-19b-1-5p, hsa-miR-548t-5p, hsa-miR-23a-3p, hsa-miR-4282, hsa-miR-550a-3p, hsa-miR-556-3p, hsa-miR-650, hsa-miR-559, hsa-miR-410-3p, hsa-miR-1265, hsa-miR-376b-3p, hsa-miR-146a-3p, hsa-miR-298, hsa-miR-541-3p, hsa-miR-647, hsa-miR-4261, hsa-miR-1226-3p, hsa-miR-1301-3p,
hsa-miR-1290, hsa-miR-499a-3p, hsa-miR-875-3p, hsa-miR-376a-3p, hsa-miR-3666, hsa-miR-30d-3p, hsa-miR-34c-3p, hsa-miR-513a-3p, hsa-miR-130b-3p, hsa-miR-664a-3p, hsa-miR-132-3p, hsa-miR-3143, hsa-miR-29b-2-5p, hsa-miR-548a-5p, hsa-miR-135b-3p, hsa-miR-520d-3p, hsa-miR-1229-3p, hsa-miR-302c-3p, hsa-miR-141-3p, hsa-miR-620, hsa-miR-548d-3p, hsa-miR-301a-3p, hsa-miR-466, hsa-miR-616-3p, hsa-miR-548c-3p,
hsa-miR-7-2-3p, hsa-miR-432-3p, hsa-miR-3182, hsa-miR-30c-1-3p, hsa-miR-3193, hsa-miR-624-3p, hsa-miR-222-3p, hsa-miR-770-5p, hsa-miR-136-3p, hsa-miR-323a-3p
